Organism: Rattus norvegicus
Source: Alliance of Genome Resources disease annotations
Evidence codes: IEA electronic annotation

Associated genes (1):
- Stag2 (STAG2 cohesin complex component): implicated via orthology, IEA based on STAG2 (Hsa)

Disease: Mullegama-Klein-Martinez syndrome
A syndromic X-linked intellectual disability characterized by global developmental delay with impaired intellectual development and poor speech and commonly associated with ear abnormalities, hearing loss, and dysmorphic facial features that has material basis in heterozygous or hemizygous mutation in the STAG2 gene on chromosome Xq25.
Identifier: DOID:0111845
Synonyms: MKMS; NEDXCF; X-linked neurodevelopmental disorder with craniofacial abnormalities
Parent terms: is a syndromic X-linked intellectual disability; is a X-linked recessive disease; is a Craniofacial Abnormalities
